Set: sorting
Species: Homo sapiens
Database: Harmonizome dataset Phosphosite Textmining Biological Term Annotations
Set type: biological term
Association: protein-biological term associations by occurrence of biological term in abstracts of publications describing phosphosite on protein
Measurement: association by text-mining

Genes (82):
PDGFRB, TP53, CEACAM1, GABBR2, GGA3, MAPK1, BEST1, PACS2, ANXA1, TIRAP, SLC6A3, CD79A, ITCH, MAPT, PXN, FRS2, AQP2, AURKA, MVB12A, CHMP4C, RHO, ATXN3, AVPR2, SORT1, USP8,
ZFYVE28, SLC2A4, CBL, AP2M1, HK2, MEX3B, VAMP4, MVB12B, SLC18A3, CANX, AQP5, M6PR, CD3G, SRC, SLC9A5, NPHP1, SLC28A2, DNER, L1CAM, DAPP1, CAV1, AKT1, PIKFYVE, CASQ1, APP,
PRKCZ, FGFR1, F2R, CRKL, PTK2, CREB1, NGFR, HGS, SPRY2, EGFR, SGK3, DAB2, DOCK7, PACS1, CFL1, IGF2BP1, GGA1, SORL1, TPD52, ADRB2, ACAP1, TGM2, GSK3B, MAPK3, AQP4,
PIK3C3, GJA1, DUT, DRD1, DNM2, SMAD3, CORO7
